Gene list: RPMI-7951
Species: Homo sapiens
Database: Harmonizome dataset COSMIC Cell Line Gene CNV Profiles
Description: Human skin malignant melanoma cells that can be ordered from ATCC. This is a hyperdiploid human cell line with the modal chromosome number of 49, occurring in 24% of cells. Polyploid cells occurred at 22%, which is high. Cells are adherent, and were first harvested in 1971 from a metastatic site in a lymph node. (Experimental Factor Ontology, EFO_0005712)
Set type: cell line
Association: gene-cell line associations by copy number variation of gene across cell lines
Measurement: copy number variation by microarray

Low copy number (9):
- ATAD1 (ATPase family AAA domain containing 1)
- CFL1P1 (cofilin 1 pseudogene 1)
- KLLN (killin, p53 regulated DNA replication inhibitor)
- PTEN (phosphatase and tensin homolog)
- LOC285692
- OR51A4 (olfactory receptor family 51 subfamily A member 4)
- DMD (dystrophin)
- CFHR3 (complement factor H related 3)
- CFHR1 (complement factor H related 1)
